GOBP_CELLULAR_RESPONSE_TO_NITROGEN_COMPOUND
Homo sapiens, MSigDB 2026.2.Hs, GO biological process

cellular response to nitrogen compound

Exact source: GO:1901699

Members (639):
A1BG, AANAT, ABCC1, ABL1, ACE, ACOD1, ACTB, ACTN2, ADCY1, ADCY2, ADCY3, ADCY4, ADCY5, ADCY6, ADCY7, ADCY8, ADCY9, ADIPOQ, ADIPOR1, ADRB2, AFG3L2, AGER, AGRN, AGT, AGTR1,
AGTR2, AGTRAP, AHCYL1, AHR, AHSG, AIFM1, AKAP6, AKAP7, AKAP9, AKT1, AKT2, AKT3, ALAS1, AMIGO1, AP3S1, APC, APLP1, APP, APPL1, APPL2, AQP1, AQP8, AQP9, ARHGEF2, ARRB2,
ASS1, ATP1A3, ATP2B1, ATP2B4, ATP5F1A, ATP5PO, ATRX, BACE1, BAIAP2, BCAR1, BCAR3, BCL11A, BGLAP, BLM, BLVRB, BRCA1, C1QTNF12, C2CD5, CA2, CA3, CACNA1A, CACNA1S, CACNA2D1, CACNA2D3, CACNB1,
CAMK2A, CAMP, CAPN10, CASP3, CASP4, CASP6, CASP7, CASQ2, CASTOR1, CASTOR2, CASTOR3P, CAV1, CAV2, CBS, CCNA2, CD36, CDC6, CDH1, CDK2, CDK5, CDK5R1, CEACAM1, CFL1, CFLAR, CFTR,
CGAS, CHMP5, CHRM1, CHRM2, CHRM3, CHRM4, CHRM5, CHRNA1, CHRNA10, CHRNA2, CHRNA3, CHRNA4, CHRNA5, CHRNA6, CHRNA7, CHRNA9, CHRNB1, CHRNB2, CHRNB3, CHRNB4, CHRND, CHRNE, CHRNG, CIB2, CPEB1,
CPEB2, CPS1, CREB1, CRHBP, CRHR1, CRHR2, CRK, CRTC1, CRTC2, CRTC3, CSF2RA, CSH1, CSH2, CSHL1, CSK, CTNNA1, CTNNB1, CTSD, CUL3, CUL7, CYBA, CYBB, CYP11A1, CYP11B1, CYP11B2,
DAXX, DDI1, DDI2, DDR2, DDX11, DEFB124, DENND4C, DHX9, DIAPH1, DMTN, DNAI1, DPEP1, DRD1, DRD2, DRD3, DRD4, DRD5, DTNBP1, ECHDC3, EDN1, EDNRA, EEF2K, EGR1, ENPP1, ENSG00000274276,
EP300, EPG5, EPHA4, EPHB2, EPRS1, ERFE, ERRFI1, FAT1, FBN1, FBP1, FBXW8, FCGR2B, FER, FFAR3, FLNA, FOLR1, FOLR2, FOLR3, FOS, FOXC2, FOXE1, FOXO1, FOXO3, FOXO4, FPR2,
FUT7, FYN, G6PC1, GAB1, GABRB1, GABRB2, GABRB3, GABRG2, GATA1, GCG, GCGR, GCK, GCLC, GCLM, GDF15, GH1, GH2, GHR, GHRL, GHSR, GJA1, GKAP1, GLP1R, GLP2R, GNA11,
GNA14, GNA15, GNAI1, GNAL, GNAO1, GNAQ, GNAS, GNB1, GNB5, GNG2, GNRHR, GNRHR2, GOLPH3, GOT1, GPER1, GPLD1, GPR173, GRB10, GRB14, GRB2, GRIA1, GRIN2D, GRK2, GRM5, GSK3A,
GSK3B, GSTM2, GSTP1, GUCY1B1, HCN1, HCN2, HCN3, HCN4, HDAC5, HDAC9, HMGCS2, HNF1A, HNF4A, HNRNPD, HPCA, HRAS, HRH1, HRH3, HRH4, HSF1, HSP90B1, HTR1A, HTR1B, HTR2A, HTR2B,
HTR2C, HTR3A, HTR3B, HTR3C, HTR3D, HTR3E, HTR4, HTR6, HTR7, ICAM1, IDE, IFIH1, IFIT1, IFNB1, IGF1, IGF1R, IGF2, IGFBP1, IGFBP5, IL1B, INHBA, INHBB, INPP5K, INS, INSIG1,
INSIG2, INSR, INSRR, IRF3, IRF5, IRS1, IRS2, IRS4, ITGA4, ITGB3, ITPR1, ITPR2, JAK1, JAK2, JAK3, JUND, JUP, KANK1, KAT2B, KBTBD2, KCNC2, KCNE1, KCNQ1, KLF1, KLF11,
KLF15, KLF2, KLF3, KLF4, KLF5, KLHL22, LARP1, LARS1, LCN2, LDOC1, LEP, LEPROT, LGMN, LHCGR, LPIN1, LPIN2, LPIN3, LRP1, LRRK2, LY6E, LY6G6D, LY6H, LY6S, LYN, LYNX1,
LYPD1, MAP1B, MAP3K7, MAPK1, MAPK3, MAPKAP1, MAS1, MAT2A, MAVS, MBD2, MBD5, MDM2, MEF2C, MGARP, MIR103A1, MIR106B, MIR107, MIR1271, MIR140, MIR143, MIR145, MIR146A, MIR15B, MIR17, MIR195,
MIR200A, MIR98, MIRLET7F1, MMP3, MSTN, MTCL2, MTOR, MTR, MUL1, MYO5A, MZB1, NCK1, NCOA1, NCOA2, NDEL1, NEDD8, NFE2L2, NFKB1, NGFR, NKX6-1, NOD1, NOD2, NONO, NPPA, NPR2,
NR1H4, NR4A1, NR4A2, NR4A3, NSMCE3, NUCKS1, OAS1, OAS3, OGT, OPRM1, OSBPL8, OTOP1, P2RX3, P2RX4, P2RX7, P2RY1, P2RY11, P2RY12, P2RY2, P2RY4, P2RY6, PAK1, PALM, PARP1, PCK1,
PCK2, PCSK9, PDE12, PDE2A, PDE3A, PDE3B, PDE4D, PDK2, PDK4, PDPK1, PDX1, PDXP, PENK, PHIP, PID1, PIK3C2A, PIK3CA, PIK3R1, PIK3R2, PIK3R3, PIP4K2A, PIP4K2B, PIP4K2C, PKD2, PKLR,
PKM, PLA2G1B, PLA2G2A, PLCB1, PNPLA3, POR, POU4F2, PPARG, PPP1R1B, PPP1R9B, PPP3CA, PQBP1, PRKAA1, PRKACA, PRKAR1A, PRKAR1B, PRKAR2A, PRKAR2B, PRKCA, PRKCB, PRKCD, PRKCI, PRKCQ, PRKCZ, PRKD1,
PRKDC, PRKN, PRMT1, PRMT5, PRNP, PSCA, PSEN1, PTGER1, PTK2, PTPN1, PTPN11, PTPN2, PTPN22, PTPRE, PXN, RAB10, RAB13, RAB31, RAB8A, RAD51, RAF1, RAP1A, RAP1B, RAP1BL, RAPGEF1,
RAPGEF2, RAPGEF3, RARRES2, RASD1, RB1, RBX1, RELA, RGS10, RGS4, RGS8, RGS9, RHOQ, RIGI, RIOK3, RIPK2, ROCK1, ROCK2, RPS6KB1, RPTOR, RRAGD, RTF2, RYR1, RYR2, RYR3, SAMTOR,
SCNN1A, SCNN1B, SCNN1D, SCNN1G, SCX, SELENOS, SESN1, SESN2, SESN3, SH2B2, SHC1, SHMT1, SHOC2, SIK2, SIN3A, SIRT1, SIX1, SLC1A1, SLC1A2, SLC1A3, SLC22A12, SLC25A33, SLC26A3, SLC26A6, SLC27A1,
SLC27A4, SLC2A4, SLC30A10, SLC34A1, SLC39A14, SLC5A5, SLC6A4, SLC7A5, SLC8A1, SLC8A3, SLC9A1, SLIT2, SLURP2, SNX5, SNX6, SOCS1, SOCS2, SOCS7, SOD1, SORBS1, SORL1, SOS1, SOS2, SOX9, SP1,
SPIDR, SRC, SRD5A1, SREBF1, SRSF5, SSH1, STAMBPL1, STAT3, STAT5A, STAT5B, STAT6, STC1, STING1, STXBP4, SULT1A3, SULT1A4, SYAP1, SYK, TAF1, TAT, TBC1D4, TGFB1, TGM2, THAP4, TIFAB,
TIMELESS, TLR4, TLR6, TNF, TNS2, TOP1, TOP2B, TP53, TRARG1, TREM2, TRIB3, TRIM41, TRPA1, TRPM4, TRPV1, TSC2, TSHR, TYK2, TYROBP, UBR1, UBR2, UCN2, UCP2, UROS, USF1,
VAMP2, VCAM1, VIM, VPS35, VWA2, WT1, XBP1, XRN1, YWHAG, ZBTB7B, ZC3HAV1, ZCCHC3, ZDHHC7, ZFP36L1
